GO term: cellular detoxification
Species: Candida albicans SC5314
Database: Gene Ontology annotations
Description: Any process carried out at the cellular level that reduces or removes the toxicity of a toxic substance. These may include transport of the toxic substance away from sensitive areas and to compartments or complexes whose purpose is sequestration of the toxic substance.
Identifier: GO:1990748
Parent terms: is a cellular process; is a detoxification; part of cellular response to toxic substance
Child terms with annotated genes: cellular detoxification of nitrogen compound (2); cellular oxidant detoxification (13); cellular detoxification of aldehyde (2); cellular detoxification of fluoride (1); cellular detoxification of metal ion (3)
Aspect: biological process
Evidence codes: IEA electronic annotation

Genes annotated directly (1):
- CAALFM_C201920CA (uncharacterized protein): acts upstream of or within, IEA

Further genes annotated to more specific terms (21):
GPX31, TSA1, CAALFM_C502690WA, TSA1B, SOD1, FDH3, CAT1, SOD4, GSH2, TRR1, CAALFM_C700270WA, YCF1, SOD6, SOD3, SOD5, ZRC1, PRX1, CCS1, TTR1, GLX3, YHB1
